Gene list: Dominant ichthyosis vulgaris
Species: Homo sapiens
Database: Enrichr library Rare Diseases GeneRIF Gene Lists
Set type: genes associated with a disease
Resource: https://www.ncbi.nlm.nih.gov/gene/about-generif

Genes (11):
STS FLG2 TGM5 CDSN KRT16 FLG GJB2 SPINK5 TGM1 ABCA12 KLK7
